Organism: Rattus norvegicus
Source: Rat Genome Database, Mammalian Phenotype annotations

Genes whose perturbation gives this phenotype (1):
- Oprl1 (opioid related nociceptin receptor 1): PMID:27562376

Phenotype: low preference for an addictive substance
reduced behavioral response induced by a foreign compound, such as low consumption preference, low induced hyperactivity or stereotypic behavior
Identifier: MP:0012341
Parent terms: is a preference for addictive substance
